GREB1L (Homo sapiens): relations recorded in MSigDB transcription factor motif sets

GREB1L has its expression controlled by FOXN1; IL10; LEF1; MEIS1; REPIN1; RUNX2; TCF12; TGIF1.